Organism: Rattus norvegicus
Source: Gene Ontology annotations
Aspect: biological process
Evidence codes: ISO sequence orthology

Genes annotated directly (1):
- Tctn1 (tectonic family member 1): acts upstream of or within, ISO

GO term: central nervous system interneuron axonogenesis
Generation of a long process that carries efferent (outgoing) action potentials from the cell body towards target cells from a neuron located in the central nervous system whose axons remain within a single brain region.
Identifier: GO:0021956
Parent terms: is a central nervous system neuron axonogenesis
